heme transmembrane transporter activity
Canis lupus familiaris, Gene Ontology annotations

Enables the transfer of heme from one side of a membrane to the other.

Identifier: GO:0015232
Synonyms: haem transporter activity
Parent terms: is a transmembrane transporter activity
Child terms with annotated genes: ABC-type heme transporter activity (1)
Aspect: molecular function
Evidence codes: IBA biological aspect of ancestor; IEA electronic annotation

Genes annotated directly (5):
- SLC48A1 (solute carrier family 48 member 1): enables, IEA; IBA
- FLVCR1 (FLVCR choline and heme transporter 1): enables, IBA; IEA
- ABCC5 (ATP binding cassette subfamily C member 5): enables, IEA
- FLVCR2 (FLVCR heme transporter 2): enables, IBA; IEA
- SLC46A1 (solute carrier family 46 member 1): enables, IEA

Further genes annotated to more specific terms (1):
ABCB6
